# decreased size of the cement gland

Organism: Xenopus laevis
Source: Xenbase phenotype annotations

An abnormal reduction in the size of the cement gland.

Genes whose perturbation gives this phenotype (5):
- aldh1a3.L (aldehyde dehydrogenase 1 family member A3 L homeolog): morpholino injection|mRNA injection PMID:35372345
- aldh1a3.S (aldehyde dehydrogenase 1 family member A3 S homeolog): morpholino injection|mRNA injection PMID:35372345
- cyp26a1.L (cytochrome P450 family 26 subfamily A member 1 L homeolog): mRNA injection PMID:35372345; morpholino injection|mRNA injection PMID:35372345
- nog4.L (noggin 4 L homeolog): morpholino injection PMID:26973133
- nog4.S (noggin 4 S homeolog): morpholino injection PMID:26973133

Identifier: XPO:0103326
Synonyms: abnormally small cement gland
